# colon cancer

Organism: Drosophila melanogaster
Source: Alliance of Genome Resources disease annotations
Evidence codes: IEA electronic annotation

A colorectal cancer that is located in the colon.

Associated genes (91):
- Cyp12c1 (Cytochrome P450 12c1): implicated via orthology, IEA based on CYP24A1 (Hsa) | marker via orthology, IEA based on CYP24A1 (Hsa)
- JhI-21 (Juvenile hormone Inducible-21): implicated via orthology, IEA based on SLC7A5 (Hsa)
- Hsp83 (Heat shock protein 83): marker via orthology, IEA based on HSP90AA1 (Hsa)
- osa (osa): implicated via orthology, IEA based on ARID1A (Hsa)
- put (punt): implicated via orthology, IEA based on ACVR2A (Hsa)
- IKKbeta (I-kappaB kinase beta): marker via orthology, IEA based on CHUK (Hsa), Ikbkb (Rno)
- Calr (Calreticulin): implicated via orthology, IEA based on CALR (Hsa) | marker via orthology, IEA based on CALR (Hsa)
- gskt (gasket): marker via orthology, IEA based on Gsk3b (Rno)
- Oatp58Dc (Organic anion transporting polypeptide 58Dc): marker via orthology, IEA based on SLCO1B3 (Hsa)
- CG2201 (uncharacterized protein): marker via orthology, IEA based on Chka (Rno)
- mTor (mechanistic Target of rapamycin): marker via orthology, IEA based on Mtor (Rno)
- Kdm5 (Lysine demethylase 5): marker via orthology, IEA based on KDM5C (Hsa)
- Cbs (Cystathionine beta-synthase): implicated via orthology, IEA based on CYS4 (Sce)
- Oatp58Da (Organic anion transporting polypeptide 58Da): marker via orthology, IEA based on SLCO1B3 (Hsa)
- Hml (Hemolectin): marker via orthology, IEA based on Muc2 (Rno)
- Dark (Death-associated APAF1-related killer): marker via orthology, IEA based on Apaf1 (Rno)
- Cyp305a1 (Cytochrome P450 305a1): marker via orthology, IEA based on Cyp2e1 (Rno)
- fs(1)h (female sterile (1) homeotic): implicated via orthology, IEA based on BRD4 (Hsa)
- Src42A (Src oncogene at 42A): implicated via orthology, IEA based on SRC (Hsa)
- Atg101 (Autophagy-related 101): marker via orthology, IEA based on ATG101 (Hsa)
- Pi3K21B (Pi3K21B): marker via orthology, IEA based on PIK3R2 (Hsa)
- Cyp49a1 (Cytochrome P450 49a1): marker via orthology, IEA based on CYP24A1 (Hsa) | implicated via orthology, IEA based on CYP24A1 (Hsa)
- Diap2 (Death-associated inhibitor of apoptosis 2): marker via orthology, IEA based on BIRC3 (Hsa)
- Dcp-1 (Death caspase-1): implicated via orthology, IEA based on CASP3 (Hsa), CASP7 (Hsa) | marker via orthology, IEA based on CASP3 (Hsa)
- Cyp12b2 (Cytochrome P450 12b2): implicated via orthology, IEA based on CYP24A1 (Hsa) | marker via orthology, IEA based on CYP24A1 (Hsa)
- Cyp301a1 (Cytochrome P450 301a1): implicated via orthology, IEA based on CYP24A1 (Hsa) | marker via orthology, IEA based on CYP24A1 (Hsa)
- TH1 (TH1): marker via orthology, IEA based on NELFCD (Hsa)
- p38b (p38b MAP kinase): implicated via orthology, IEA based on MAPK14 (Hsa)
- hiw (highwire): marker via orthology, IEA based on MYCBP2 (Hsa)
- Drice (Death related ICE-like caspase): marker via orthology, IEA based on CASP3 (Hsa) | implicated via orthology, IEA based on CASP3 (Hsa)
- dco (discs overgrown): marker via orthology, IEA based on CSNK1D (Hsa), CSNK1E (Hsa)
- Ncoa6 (Nuclear receptor coactivator 6): implicated via orthology, IEA based on NCOA6 (Hsa)
- Cyp12e1 (Cytochrome P450 12e1): implicated via orthology, IEA based on CYP24A1 (Hsa) | marker via orthology, IEA based on CYP24A1 (Hsa)
- Oatp33Ea (Organic anion transporting polypeptide 33Ea): marker via orthology, IEA based on SLCO1B3 (Hsa)
- sl (small wing): marker via orthology, IEA based on Plcg1 (Rno)
- SAK (Sak kinase): marker via orthology, IEA based on PLK4 (Hsa)
- p38a (p38a MAP kinase): implicated via orthology, IEA based on MAPK14 (Hsa)
- Stat92E (Signal-transducer and activator of transcription protein at 92E): marker via orthology, IEA based on Stat3 (Rno)
- LRP1 (LDL receptor protein 1): implicated via orthology, IEA based on LRP1B (Hsa)
- btl (breathless): marker via orthology, IEA based on FGFR4 (Hsa)
- AMPKalpha (AMP-activated protein kinase alpha subunit): implicated via orthology, IEA based on PRKAA1 (Hsa)
- Axn (Axin): marker via orthology, IEA based on Axin1 (Rno)
- Cyp12d1-d (Cytochrome P450 12d1 distal): marker via orthology, IEA based on CYP24A1 (Hsa) | implicated via orthology, IEA based on CYP24A1 (Hsa)
- smo (smoothened): marker via orthology, IEA based on SMO (Hsa)
- Arp1 (Actin-related protein 1): marker via orthology, IEA based on ACTR1A (Hsa)
- rl (rolled): marker via orthology, IEA based on Mapk1 (Rno)
- CG13950 (uncharacterized protein): marker via orthology, IEA based on Lgals3 (Rno)
- Cyp304a1 (Cytochrome P450 304a1): marker via orthology, IEA based on Cyp2e1 (Rno)
- Diap1 (Death-associated inhibitor of apoptosis 1): marker via orthology, IEA based on BIRC3 (Hsa)
- phtm (phantom): marker via orthology, IEA based on Cyp2e1 (Rno)
- Wnt5 (Wnt oncogene analog 5): marker via orthology, IEA based on Wnt5a (Rno)
- Nf1 (Neurofibromin 1): marker via orthology, IEA based on NF1 (Hsa)
- hyd (hyperplastic discs): marker via orthology, IEA based on UBR5 (Hsa)
- E(z) (Enhancer of zeste): marker via orthology, IEA based on EZH2 (Hsa)
- spel1 (spellchecker1): implicated via orthology, IEA based on MSH2 (Hsa) | marker via orthology, IEA based on MSH2 (Hsa)
- Oatp58Db (Organic anion transporting polypeptide 58Db): marker via orthology, IEA based on SLCO1B3 (Hsa)
- Cyp12a5 (Cytochrome P450 12a5): implicated via orthology, IEA based on CYP24A1 (Hsa) | marker via orthology, IEA based on CYP24A1 (Hsa)
- Cyp303a1 (Cytochrome P450 303a1): marker via orthology, IEA based on Cyp2e1 (Rno)
- CycG (Cyclin G): marker via orthology, IEA based on CCNG2 (Hsa)
- Ctns (Cystinosin): implicated via orthology, IEA based on ERS1 (Sce)
- Med (Medea): marker via orthology, IEA based on SMAD4 (Hsa); IEA based on Smad4 (Rno)
- Apc (APC-like): implicated via orthology, IEA based on Apc (Rno)
- mre11 (meiotic recombination 11): implicated via orthology, IEA based on MRE11 (Hsa)
- mnd (minidiscs): implicated via orthology, IEA based on SLC7A5 (Hsa)
- Gtpx (Glutathione peroxidase homolog with thioredoxin peroxidase activity): marker via orthology, IEA based on GPX4 (Hsa)
- lic (licorne): marker via orthology, IEA based on MAP2K3 (Hsa)
- rictor (rapamycin-insensitive companion of Tor): marker via orthology, IEA based on RICTOR (Hsa) | implicated via orthology, IEA based on RICTOR (Hsa)
- ftz-f1 (ftz transcription factor 1): marker via orthology, IEA based on NR5A2 (Hsa)
- CG7497 (uncharacterized protein): marker via orthology, IEA based on Ptger3 (Rno)
- Cyp12d1-p (Cytochrome P450 12d1 proximal): implicated via orthology, IEA based on CYP24A1 (Hsa) | marker via orthology, IEA based on CYP24A1 (Hsa)
- Caf1-180 (Chromatin assembly factor 1, p180 subunit): marker via orthology, IEA based on CHAF1A (Hsa) | implicated via orthology, IEA based on CHAF1A (Hsa)
- Apc2 (Adenomatous polyposis coli 2): implicated via orthology, IEA based on Apc (Rno)
- Akt (Akt kinase): marker via orthology, IEA based on Akt1 (Rno); IEA based on AKT1 (Hsa) | implicated via orthology, IEA based on AKT1 (Hsa), AKT3 (Hsa)
- hop (hopscotch): marker via orthology, IEA based on Jak2 (Rno)
- CycD (Cyclin D): marker via orthology, IEA based on Ccnd2 (Rno)
- Pten (Phosphatase and tensin homolog): marker via orthology, IEA based on PTEN (Hsa)
- Kdm3 (Lysine demethylase 3): implicated via orthology, IEA based on KDM3A (Hsa)
- sgg (shaggy): marker via orthology, IEA based on Gsk3b (Rno)
- RIOK1 (RIO kinase 1): implicated via orthology, IEA based on RIO1 (Sce)
- Gpxl (Glutathione peroxidase-like): marker via orthology, IEA based on GPX1 (Hsa)
- Jra (Jun-related antigen): marker via orthology, IEA based on JUNB (Hsa)
- Decay (Death executioner caspase related to Apopain/Yama): marker via orthology, IEA based on CASP3 (Hsa) | implicated via orthology, IEA based on CASP3 (Hsa)
- htl (heartless): marker via orthology, IEA based on FGFR4 (Hsa)
- mei-41 (meiotic 41): implicated via orthology, IEA based on MEC1 (Sce); IEA based on ATR (Hsa)
- SF2 (Splicing factor 2): marker via orthology, IEA based on SRSF1 (Hsa)
- Hs3st-B (Heparan sulfate 3-O sulfotransferase-B): implicated via orthology, IEA based on HS3ST2 (Hsa)
- HtrA2 (HTRA2-related serine protease): implicated via orthology, IEA based on HTRA1 (Hsa)
- S6k (Ribosomal protein S6 kinase): marker via orthology, IEA based on Rps6kb1 (Rno)
- Smox (Smad on X): marker via orthology, IEA based on Smad2 (Rno)
- Mlh1 (Mlh1): marker via orthology, IEA based on MLH1 (Hsa)
- Cyp12a4 (Cytochrome P450 12a4): implicated via orthology, IEA based on CYP24A1 (Hsa) | marker via orthology, IEA based on CYP24A1 (Hsa)

Further genes annotated to more specific terms (57):
- AnxB11 (Annexin B11)
- Utx (Utx histone demethylase)
- RNaseX25 (Ribonuclease X25)
- Pfas (Phosphoribosylformylglycinamidine synthase)
- CAH16 (Carbonic anhydrase 16)
- Mi-2 (Mi-2)
- fkh (fork head)
- CG4842 (uncharacterized protein)
- CAH7 (Carbonic anhydrase 7)
- lz (lozenge)
- GATAd (GATAd)
- Lerp (lysosomal enzyme receptor protein)
- Fur2 (Furin 2)
- PolE1 (DNA polymerase epsilon subunit 1)
- Ts (Thymidylate synthase)
- Rac2 (Rac2)
- RunxA (Runt related A)
- srp (serpent)
- GstT2 (Glutathione S transferase T2)
- kay (kayak)
- trr (trithorax-related)
- Ephrin (ephrin)
- RpL40 (Ribosomal protein L40)
- Pvr (PDGF- and VEGF-receptor related)
- GstO3 (Glutathione S transferase O3)
- Toll-9 (Toll-9)
- CAH4 (Carbonic anhydrase 4)
- Dsp1 (Dorsal switch protein 1)
- eEF2 (eukaryotic translation elongation factor 2)
- GstO2 (Glutathione S transferase O2)
- hep (hemipterous)
- SMC2 (Structural maintenance of chromosomes 2)
- Daxx (Daxx-like protein)
- Crk (Crk oncogene)
- Myd88 (Myd88)
- agt (O-6-alkylguanine-DNA alkyltransferase)
- Nos (Nitric oxide synthase)
- CAH9 (Carbonic anhydrase 9)
- Tet (Ten-Eleven Translocation (TET) family protein)
- GstT3 (Glutathione S transferase T3)
- RunxB (Runt related B)
- CAH5 (Carbonic anhydrase 5)
- Fbp2 (Fat body protein 2)
- CAH6 (Carbonic anhydrase 6)
- arm (armadillo)
- GstT1 (Glutathione S transferase T1)
- B52 (B52)
- puml (pummelig)
- Raf (Raf oncogene)
- Pdh (Photoreceptor dehydrogenase)
- GstT4 (Glutathione S transferase T4)
- se (sepia)
- Rac1 (Rac1)
- CG18814 (uncharacterized protein)
- FeCH (Ferrochelatase)
- Adhr (Adh-related)
- GstO1 (Glutathione S transferase O1)

Identifier: DOID:219
Synonyms: cancer of colon; cancer of the colon; Colon Cancers; colonic cancer; colonic cancers; malignant tumor of colon
Parent terms: is a Colonic Neoplasms; is a colorectal cancer
Child terms with annotated genes: descending colon cancer (1); colon carcinoma (79); ascending colon cancer (1)
